Organism: Gallus gallus
Source: Gene Ontology annotations
Aspect: molecular function
Evidence codes: IEA electronic annotation

Genes annotated directly (1):
- A0A8V0ZDL9: enables, IEA

Further genes annotated to more specific terms (1):
TTLL10

GO term: protein-glycine ligase activity
Catalysis of the reaction: ATP + glycine + L-glutamyl-[protein] = ADP + glycyl-L-glutamyl-[protein] + H+ + phosphate.
Identifier: GO:0070735
Synonyms: protein glycylase activity
Parent terms: is a acid-amino acid ligase activity; is a catalytic activity, acting on a protein
Child terms with annotated genes: protein-glycine ligase activity, elongating (1)
